Organism: Candida tropicalis MYA-3404
Source: Gene Ontology annotations
Aspect: molecular function
Evidence codes: IEA electronic annotation

Genes annotated directly (2):
- CTRG_00162: enables, IEA
- AMS1: enables, IEA

Further genes annotated to more specific terms (4):
- DFG5 (putative mannan endo-1,6-alpha-mannosidase)
- DCW1 (putative mannan endo-1,6-alpha-mannosidase)
- CTRG_01440 (alpha-1,2-mannosidase MNL1)
- MNS1 (mannosyl-oligosaccharide 1,2-alpha-mannosidase)

GO term: alpha-mannosidase activity
Catalysis of the hydrolysis of terminal, non-reducing alpha-D-mannose residues in alpha-D-mannosides.
Identifier: GO:0004559
Parent terms: is a mannosidase activity
Child terms with annotated genes: mannan endo-1,6-alpha-mannosidase activity (2); mannosyl-oligosaccharide mannosidase activity (2)
